# acute myelomonocytic leukemia

Organism: Mus musculus
Source: Alliance of Genome Resources disease annotations
Evidence codes: IEA electronic annotation

An acute myeloid leukemia that is characterized by the proliferation of both neutrophil and monocyte precursors.

Associated genes (4):
- Flt3 (FMS-like tyrosine kinase 3): implicated via orthology, IEA based on FLT3 (Hsa)
- Cbfb (core binding factor beta): implicated via orthology, IEA based on CBFB (Hsa)
- Gmps (guanine monophosphate synthetase): implicated via orthology, IEA based on GMPS (Hsa)
- Arhgap26 (Rho GTPase activating protein 26): implicated via orthology, IEA based on ARHGAP26 (Hsa)

Identifier: DOID:0081082
Synonyms: acute myeloid leukemia, M4; Acute Myelomonocytic Leukemias; Naegeli-Type Myeloid Leukemia
Parent terms: is a acute myeloid leukemia
